Organism: Rattus norvegicus
Source: miEAA, GO Annotations indirect mature

microRNAs (5):
rno-miR-1-3p, rno-miR-378a-5p, rno-miR-378a-3p, rno-miR-206-3p, rno-miR-320-3p

microRNA set: activation of protein kinase B activity (GO:0032148)
